# GO0034329 cell junction assembly

Organism: Homo sapiens
Source: miEAA, miRWalk GO mature

microRNAs (115):
hsa-let-7a-5p hsa-let-7b-5p hsa-let-7c-5p hsa-let-7e-5p hsa-miR-1-3p hsa-miR-100-5p hsa-miR-10a-5p hsa-miR-10b-5p hsa-miR-1180-3p hsa-miR-122-5p hsa-miR-1226-3p hsa-miR-1227-3p hsa-miR-1229-3p hsa-miR-124-3p hsa-miR-125a-5p hsa-miR-128-3p hsa-miR-1295a hsa-miR-1303 hsa-miR-1307-3p hsa-miR-130b-3p hsa-miR-132-3p hsa-miR-137-3p hsa-miR-138-5p hsa-miR-145-5p hsa-miR-148a-3p
hsa-miR-148b-3p hsa-miR-149-5p hsa-miR-155-5p hsa-miR-15a-5p hsa-miR-15b-5p hsa-miR-16-5p hsa-miR-181a-5p hsa-miR-183-5p hsa-miR-186-5p hsa-miR-18a-3p hsa-miR-18a-5p hsa-miR-192-5p hsa-miR-193b-3p hsa-miR-194-5p hsa-miR-196a-5p hsa-miR-197-3p hsa-miR-199b-5p hsa-miR-200c-3p hsa-miR-204-5p hsa-miR-20a-5p hsa-miR-21-5p hsa-miR-210-3p hsa-miR-211-5p hsa-miR-215-5p hsa-miR-218-5p
hsa-miR-221-3p hsa-miR-222-3p hsa-miR-23a-3p hsa-miR-23b-3p hsa-miR-25-3p hsa-miR-26b-5p hsa-miR-27b-5p hsa-miR-296-3p hsa-miR-30a-5p hsa-miR-30b-5p hsa-miR-30c-5p hsa-miR-31-5p hsa-miR-3176 hsa-miR-32-5p hsa-miR-320a-3p hsa-miR-320b hsa-miR-324-3p hsa-miR-324-5p hsa-miR-326 hsa-miR-330-5p hsa-miR-331-3p hsa-miR-335-5p hsa-miR-340-5p hsa-miR-342-3p hsa-miR-346
hsa-miR-34a-5p hsa-miR-361-5p hsa-miR-3615 hsa-miR-374b-5p hsa-miR-375-3p hsa-miR-378a-3p hsa-miR-421 hsa-miR-423-5p hsa-miR-454-3p hsa-miR-455-3p hsa-miR-483-3p hsa-miR-484 hsa-miR-505-3p hsa-miR-505-5p hsa-miR-542-3p hsa-miR-548b-3p hsa-miR-590-3p hsa-miR-595 hsa-miR-610 hsa-miR-615-3p hsa-miR-625-5p hsa-miR-644a hsa-miR-652-3p hsa-miR-661 hsa-miR-7-5p
hsa-miR-744-5p hsa-miR-766-3p hsa-miR-769-3p hsa-miR-769-5p hsa-miR-877-3p hsa-miR-877-5p hsa-miR-9-3p hsa-miR-9-5p hsa-miR-92a-3p hsa-miR-92b-3p hsa-miR-93-3p hsa-miR-93-5p hsa-miR-935 hsa-miR-99b-3p hsa-miR-99b-5p
